microRNA set: Fyn
Species: Mus musculus
Database: miEAA, miRTarBase mature

microRNAs (5):
mmu-miR-129-5p, mmu-miR-301b-3p, mmu-miR-3093-5p, mmu-miR-669c-5p, mmu-miR-669n
